# ZNF280D (zinc finger protein 280D)

Organism: Homo sapiens
Source: ChEA3, GTEx co-expression library
Content: the 300 genes whose expression follows the factor's most closely across GTEx samples

Co-expressed genes (300):
KLHDC1, SENP7, ZNF471, NPHP3, GFOD3P, SENP6, ARPC5L, MPHOSPH8, HECTD2, ZBED8, ZDHHC17, CARF, TTC14, U2SURP, PHF2, ZNF514, HEMK2, ZSCAN26, LRP6, TRPC1, SSBP2, ZFP2, ZRANB2, DCUN1D4, PPP4C,
ZNF512, GATAD1, GABPB2, TIA1, ADAMTS9-AS2, ARMCX1, PCNP, ARMCX4, PPP1CA, DMTF1, SMAD4, LRCH3, CEP44, MPDZ, TTC28-AS1, NEK9, ZNF727, INTU, SLC25A21-AS1, LATS1, CTPS2, CLK1, ICE2, KANSL1L, PHIP,
CD27-AS1, ZBTB4, ZNF704, KIDINS220, ZNF559, N4BP2L2, TRMT10B, CREBZF, SGCE, CEP290, KAT6B, SUN1, COX20, AP2S1, POGZ, NFIA, RAD52, NR2F2, ANKRD10, ZNF347, GATAD2A, ZMYND11, TRMT13, BLTP1, ZNF37BP,
MRGPRF-AS1, FIGN, ZNF638, ZNF83, LYPLA2, CNTLN, ZNF678, VPS13C, SOS1, NR2F2-AS1, FGFR1, TMEM8B, KRABD4, GTF2IRD2B, TTC28, PRORP, NRBP2, RPUSD1, RNPC3, MON2, CCDC66, GPALPP1, SLC25A27, HNRNPDL, SH3BP1,
LINC00667, PNISR, LZTS2, ZNF354C, ZBTB10, SIX5, ATXN2, TNS2, NACC1, FBXL7, TMEM102, ANAPC4, ZBTB8A, MBNL2, BRMS1, KLF3-AS1, GET3, ISLR, TERF1, KCNQ1OT1, ZDHHC15, ZFP28, ATP6V0D1, ZNF354B, DORIP1,
ZFP14, GTF2IRD2, ABCA10, BAK1, SETBP1, PHF3, CCNT2, NUP50, ATF7, DUS2, TCF12, MTR, RIMKLB, HP1BP3, CZIB, LTBP3, RNF126, PCMTD1, CYP2U1, NFATC4, FER, ABRACL, MLH3, A2M-AS1, ZNF302,
TRAPPC5, ADAM33, RALGAPA1, CPSF6, KCTD5, ARPC2, PBX1, LCA5, ARHGEF25, PSME3, OXLD1, ZNF644, PHF23, EPC1, FAM138B, TET1, HNRNPH3, SRRM1, PTBP2, DTWD1, GSTM2, EAF1, ZNF662, GAB1, JPT1,
TULP3, CPLANE1, CTDP1, DIXDC1, NOP10, GULP1, AREL1, CSK, KANK2, EZH1, ALYREF, SRPK1, PCDHB12, ZNF558, TOMM22, TTC21B, SPART, TRAPPC14, SGCB, RBPMS, JAM3, PLSCR4, EPC2, CEP68, PCDHB9,
PAXBP1, CLP1, NPR2, DDX49, PTRHD1, RABIF, TCF7L1, ZNF491, ZNF251, YRDC, ZNF527, MAD2L1BP, MPDU1, INPP5B, BMPR1A, NFKBIB, ABCA9, ZNF296, ZNF214, SMAD5, MARVELD1, WWTR1, MIR100HG, CRTAP, HMGB1,
CC2D2A, ZNF496, ZFTA, ORMDL2, DDA1, RAB5IF, PCDHB4, PRDM5, ZNF780B, PPIG, OSTF1, RBMS3, E2F2, ZNF660, TACC3, SLC25A44, FKBPL, CASP8AP2, SIRT7, MED19, ZC3H6, SEMA4A, PLAGL2, ZNF665, INTS3,
TNRC6A, ZNF594, ZNF135, CEP120, BNC2, PDE5A, ATP6V1F, REM1, DIP2C, SCO2, ZNF532, RBM5, SEC22C, CAPZA1, DDX28, ABT1, SETMAR, EXOSC4, ATG101, LRCH2, TRIM14, ZNF397, ZKSCAN8, FAM20B, DEF6,
NRP2, ZDHHC24, STX16, MAD1L1, ZBED5, ZNF568, ZBTB26, CFL1, MIB1, MAGED2, CCDC137, MIPOL1, ATRX, PABPC5, KLF16, CBX4, CAPN7, SUPT7L, AKT3, MTERF2, PTPRS, KIAA1328, BBS1, CAVIN1, LINC01359
